# tRNA methylation

Organism: Arabidopsis thaliana
Source: Gene Ontology annotations
Aspect: biological process
Evidence codes: IBA biological aspect of ancestor; IEA electronic annotation

The posttranscriptional addition of methyl groups to specific residues in a tRNA molecule.

Genes annotated directly (5):
- AT1G36310 (S-adenosyl-L-methionine-dependent methyltransferases superfamily protein): involved in, IBA
- AT4G01880 (methyltransferase): involved in, IEA; IBA
- AT4G04670 (Met-10+ like family protein / kelch repeat-containing protein): involved in, IBA
- AT4G17610 (tRNA/rRNA methyltransferase (SpoU) family protein): involved in, IEA; IBA
- AT5G24840 (tRNA (guanine-N-7) methyltransferase): involved in, IBA

Genes annotated directly: involved in, IEA (11):
AT1G60230 AT2G22400 AT2G39670 AT2G45730 AT3G19630 AT3G56120 AT4G27340 AT4G40000 AT5G01230 AT5G14600 AT5G15390

Further genes annotated to more specific terms (6):
DRL1 TRM82 AT5G17660 AT3G55160 TRM10 ABO1

Identifier: GO:0030488
Parent terms: is a RNA methylation; is a tRNA modification
Child terms with annotated genes: tRNA nucleoside ribose methylation (3); tRNA N1-guanine methylation (3); tRNA C5-cytosine methylation (1); mitochondrial tRNA methylation (1); 5-carbamoylmethyl uridine residue modification (2); tRNA (guanine-N7)-methylation (3)
